# long-chain fatty acid binding (GO:0036041)

Organism: Homo sapiens
Source: miEAA, GO Annotations indirect mature

microRNAs (35):
- hsa-miR-1-3p
- hsa-miR-1252-3p
- hsa-miR-130b-3p
- hsa-miR-138-5p
- hsa-miR-1827
- hsa-miR-2467-3p
- hsa-miR-26b-5p
- hsa-miR-3125
- hsa-miR-335-5p
- hsa-miR-3667-5p
- hsa-miR-3675-3p
- hsa-miR-3678-3p
- hsa-miR-369-5p
- hsa-miR-3692-3p
- hsa-miR-3907
- hsa-miR-3916
- hsa-miR-421
- hsa-miR-4251
- hsa-miR-4328
- hsa-miR-451b
- hsa-miR-4663
- hsa-miR-4668-5p
- hsa-miR-4696
- hsa-miR-4785
- hsa-miR-520f-5p
- hsa-miR-539-5p
- hsa-miR-548at-5p
- hsa-miR-5680
- hsa-miR-627-3p
- hsa-miR-6505-5p
- hsa-miR-6794-3p
- hsa-miR-6847-5p
- hsa-miR-6859-5p
- hsa-miR-7160-5p
- hsa-miR-8077
